GO term: NAD+-protein-glutamate ADP-ribosyltransferase activity
Species: Arabidopsis thaliana
Database: Gene Ontology annotations
Description: Catalysis of the reaction: L-glutamyl-[protein] + NAD+ = 5-O-(ADP-D-ribosyl)-L-glutamyl-[protein] + nicotinamide.
Identifier: GO:0140807
Parent terms: is a NAD+-protein mono-ADP-ribosyltransferase activity
Aspect: molecular function
Evidence codes: IEA electronic annotation; ISS sequence or structural similarity

Genes annotated directly (3):
- PARP2 (poly(ADP-ribose) polymerase): enables, ISS; IEA
- PARP1 (poly(ADP-ribose) polymerase 2): enables, ISS; IEA
- AT5G22470 (poly ADP-ribose polymerase 3): enables, ISS; IEA
